Gene set: PMC9459384-Table4.XLSX-Foglio1-t-miRNAs Up-Regulated Target N 161
Species: Homo sapiens
Database: Enrichr library Rummagene signatures
Study: PMC9459384
Set type: gene sets mined from supplementary tables of open-access papers
Resource: https://rummagene.com/

Labelled up (157):
ACTG1, ACTR2, ACVR2A, AGO1, AKAP11, AKT2, APP, ARIH1, ATG9A, AVL9, BAG4, BBC3, BCL2, BTRC, BZW1, CACNA1C, CASK, CCND1, CCND2, CCNE1, CCNT1, CCNT2, CD180, CDC37L1, CDC42,
CDC7, CDV3, CHEK1, CLDN1, COP1, CPEB3, CPNE1, CREB1, CREG1, CRLF3, CRYBG1, CSMD1, CTNNB1, CYLD, CYP26B1, DICER1, DNMT3A, EFNB2, EPHA4, ETNK1, FBRS, FEM1B, FGF2, FMNL3, GARIN1A,
GATAD2A, GNAT1, GPCPD1, HBP1, HNRNPA2B1, HSPA8, INSIG1, IPPK, ITGA6, ITGB1, KATNAL1, KCTD15, KDR, KIF21A, KLF4, KPNA1, LAMA2, LAMC1, LPL, LSM11, LSS, LURAP1L, LUZP1, MAFK, MIB1,
MINK1, MLLT6, MTHFR, NASP, NAV3, NCOA6, NOL4L, NOTCH2, NR2C2, NR4A3, NUFIP2, OCRL, ORC4, OTUD4, P3H1, PABIR2, PAGR1, PAN2, PEDS1, PEDS1-UBE2V1, PEX13, PHACTR2, PHETA2, PLAG1, PPM1D,
PPP1R11, PRKCD, PSKH1, PTPRD, PURA, QKI, RAB3IP, RASSF5, REL, RFK, ROBO1, RPRD1B, RPRD2, RUNX1T1, SBNO1, SEC31A, SEC61A1, SERBP1, SH3BGRL2, SHOC2, SLC22A7, SLC30A10, SLC9A6, SMAD3, SMAD7,
SMURF1, SNCG, SNX11, SOCS5, SON, SRPRA, STX17, SYNCRIP, TAB3, TAOK1, TBL1XR1, TCF3, TESPA1, TET2, TET3, TMEM135, TNFAIP3, TNRC6B, TRIM2, TRIM35, TSPAN33, U2SURP, VCL, VEGFA, VPS33B,
VPS4A, WIPI2, YTHDC1, YWHAQ, ZBTB34, ZMYND11, ZNF275
